chemical compound accumulation: abnormal (amino acid)
Saccharomyces cerevisiae S288C, Saccharomyces Genome Database phenotype annotations

Parent terms: is a chemical compound accumulation: abnormal

Genes whose perturbation gives this phenotype (2):
- PRO2 (glutamate-5-semialdehyde dehydrogenase): null, classical genetics, decreased levels of Asp and Arg, and increased levels of Ile, Val, Leu and Thr during log phase grow PMID:31646149
- PRO1 (glutamate 5-kinase): null, classical genetics, decreased levels of Asp, Ile, Val and Leu, and increased levels of Thr during log phase growth PMID:31646149
